GO term: glycerone kinase activity
Species: Candidozyma auris
Database: Gene Ontology annotations
Description: Catalysis of the reaction: ATP + glycerone = ADP + glycerone phosphate + 2 H+.
Identifier: GO:0004371
Parent terms: is a kinase activity; is a phosphotransferase activity, alcohol group as acceptor
Aspect: molecular function
Evidence codes: IEA electronic annotation

Genes annotated directly (1):
- CJI97_001236: enables, IEA
